# uracil DNA N-glycosylase activity

Organism: Homo sapiens
Source: miEAA, miRPathDB GO Molecular function mature

microRNAs (1):
hsa-miR-125b-5p
